Organism: Homo sapiens
Source: Harmonizome dataset DGIdb Drug Targets 2026
Set type: drug
Association: protein-drug associations by data aggregation and curation
Measurement: association by data aggregation

Genes (20):
- CACNA1B (calcium voltage-gated channel subunit alpha1 B)
- GRIN3B (glutamate ionotropic receptor NMDA type subunit 3B)
- GRIN3A (glutamate ionotropic receptor NMDA type subunit 3A)
- XK (X-linked Kx blood group antigen, Kell and VPS13A binding protein)
- MAOB (monoamine oxidase B)
- GRIN1 (glutamate ionotropic receptor NMDA type subunit 1)
- GRIN2D (glutamate ionotropic receptor NMDA type subunit 2D)
- SCN7A (sodium voltage-gated channel alpha subunit 7)
- GRIN2C (glutamate ionotropic receptor NMDA type subunit 2C)
- SCN11A (sodium voltage-gated channel alpha subunit 11)
- GRIN2A (glutamate ionotropic receptor NMDA type subunit 2A)
- SCN3A (sodium voltage-gated channel alpha subunit 3)
- SCN4A (sodium voltage-gated channel alpha subunit 4)
- SCN2A (sodium voltage-gated channel alpha subunit 2)
- SCN8A (sodium voltage-gated channel alpha subunit 8)
- SCN1A (sodium voltage-gated channel alpha subunit 1)
- GRIN2B (glutamate ionotropic receptor NMDA type subunit 2B)
- SCN10A (sodium voltage-gated channel alpha subunit 10)
- SCN9A (sodium voltage-gated channel alpha subunit 9)
- SCN5A (sodium voltage-gated channel alpha subunit 5)

Gene list: RALFINAMIDE
Link: https://dgidb.org/results?searchType=drug&searchTerms=RALFINAMIDE
